positive regulation of superoxide anion generation
Homo sapiens, Harmonizome dataset GO Biological Process Annotations 2025

Any process that activates or increases the frequency, rate or extent of enzymatic generation of superoxide by a cell. (Gene Ontology, GO_0032930)

Link: http://amigo.geneontology.org/amigo/term/GO:0032930
Set type: biological process
Association: gene-biological process associations from curated gene annotations
Measurement: association by literature curation

Genes (17):
- CSRP1 (cysteine and glycine rich protein 1)
- TGFB1 (transforming growth factor beta 1)
- SYK (spleen associated tyrosine kinase)
- SOD1 (superoxide dismutase 1)
- PRKCE (protein kinase C epsilon)
- AGXT (alanine--glyoxylate aminotransferase)
- APP (amyloid beta precursor protein)
- CLEC7A (C-type lectin domain containing 7A)
- CD177 (CD177 molecule)
- F2RL1 (F2R like trypsin receptor 1)
- FPR2 (formyl peptide receptor 2)
- TYROBP (transmembrane immune signaling adaptor TYROBP)
- ITGAM (integrin subunit alpha M)
- PRKCD (protein kinase C delta)
- ITGB2 (integrin subunit beta 2)
- GSTP1 (glutathione S-transferase pi 1)
- MAPT (microtubule associated protein tau)
